Organism: Homo sapiens
Source: Harmonizome dataset BioGPS Cell Line Gene Expression Profiles
Set type: cell line
Association: gene-cell line associations by differential expression of gene across cell lines
Measurement: gene expression by microarray

High expression (549):
TEX28, MAPK14, ECE2, DNAAF8, CDC42EP2, IL1RAPL2, TSPAN9, GAS8-AS1, OTUB2, ARHGAP10, CYP20A1, ADGRF5, TCAP, OR52A1, CCRL2, IL19, RDH16, ZP2, CST4, SULT1B1, HAP1, ZNF175, H1-4, B9D2, MTCH1,
ATP9B, MEA1, ATG2A, SLC25A24, RNF5, COL13A1, ADGRE5, RGS6, EHD1, MAMLD1, DLEC1, NOL7, SRPK1, POMT2, B3GNT4, ODAD2, HAB1, BCAS1, ECHDC3, F11, DMBT1, NOS1AP, SH3TC2, AFF2, FBP1,
SPAG11A, VIPR1, SSTR5, PPFIA2, CLIC1, MED20, TDP1, OSBPL3, RPS18, DNMBP, CYP1B1, BTNL2, PLP2, KRTAP5-8, CD58, TRIM8, OR7E87P, GRIK3, GARNL3, UBR2, MRPS10, RHEB, RPS10, PPP2R5D, CPA1,
AFAP1, SPA17, RNF8, CHST15, GLO1, STK38, TBC1D2, PRR14L, ARR3, PTTG3P, SLC31A2, MCFD2, ATP6V0E1, PNMT, CACNA1F, CNTFR, CCNJL, KCNK10, TBX21, ADAM8, LCN1, SIX1, ADGRF1, FCER2, TLR2,
CALCA, IL9R, KCNS1, IGLV1-40, HCK, DAO, IKBKE, ELAC1, PHOX2A, CD8A, FUT5, RGS10, CHRNA2, HRH2, CTNNAL1, NOX5, CLSPN, CUTA, MUC6, PIH1D1, NDUFB7, CCL17, SLC16A8, LMX1B, LOC100507630,
TBCC, EVI5, SCN4A, TRIM25, ENPP1, CASZ1, CPOX, TBC1D13, SEMA6B, HOXA6, HLA-DOA, PTTG1, SERTAD2, TXN, NFKBIE, MMP24, CLTA, SLC27A6, KIAA0586, WWC3, PIK3C3, FUT8, MORC4, SNRNP35, DTX2,
INKA2, TULP1, SPINK4, KCNQ4, ADAM20, TENT5C, HEYL, HLA-DRB6, C3orf36, CRLF2, FANCC, HIVEP3, FKBP5, NR2C2, ALOX15B, OARD1, ZNF185, ECI2, KNG1, TNFSF11, ZNF205, MPP3, MAPRE1, CYP2D6, CENPO,
C9orf40, FEZF2, PODXL, TUBAL3, NCR1, NTN3, TMEM14B, IKZF2, PDE11A, VNN3P, IGF2-AS, DHX16, CCHCR1, GRM4, CPTP, TRAPPC4, PRDM5, RNASE2, CCNB1, XCR1, PTCRA, CLDND1, RAB11FIP5, LYL1, MED14,
DMWD, TFG, BCL2L1, REXO2, ZNF76, ARFRP1, MADD, MICB, DUSP7, BARX2, CAPN2, CAVIN3, DEF6, G0S2, GPR27, DYRK1B, CST2, TTC12, NOCT, MYL4, PGLYRP4, CSF2RA, DNTT, IL1RAPL1, ACSL5,
KSR1, APBA1, PAX7, IFRD2, NUP188, SNRPC, ATP5MG, G6PC1, HPCAL1, UBQLN3, SPRR1B, BUB1, H4C3, PLAAT4, BYSL, ERLIN1, IL33R, DNAJB6, PART1, CENPF, RABIF, FLII, NDUFS4, TUBB, ZC3H14,
DERL2, RPL34, TEX13A, NELFB, EXOC2, BTN2A1, KCNF1, GIT1, PFDN1, ADORA2B, TUBGCP2, PDHB, PLCB3, CALB2, INE1, CCL27, LIPF, SNRPE, AOC3, RIC8A, SNX19, GCM1, LIMS2, PRDX3, POLR2L,
TMPRSS5, CALML3, KIR3DS1, POMT1, CLIP4, RGS9, AGPAT2, IFIT3, PTGIR, OPRL1, FCER1G, PROP1, MYH14, CCNA1, TPPP, KLHL35, CST1, GCNT2, CSF1, GP1BB, GAS2L1, RNLS, SLC38A12, HSD3B1, SAMHD1,
ZFHX2, H3C12, RBPJ, CTNNBIP1, DEK, TRPM3, IP6K1, CDH20, IGSF9B, AP1S1, FADD, PPP1R11, RASA1, PRB1, HBEGF, UBE2C, WDR1, CTDSPL, CDKN3, CXCR6, PSMC3, DUOX1, SCN2B, PRCP, HLA-DMB,
SLC22A13, CINP, VAMP4, OSER1, TOR1B, KLHL4, TGFA, IGHA1, TEAD3, TPX2, PAFAH2, SPACA9, FANCE, TUBB1, REPIN1, ABCF1, H3C11, CLCN4, LAMB3, BAG2, ITPR3, KLF1, KCNJ6, ARHGEF15, CADM3,
DAPK2, EMX1, CLDN9, FAM153A, PCDHB13, GNA15, CCDC69, SNCAIP, ADRB2, CST6, ZSCAN9, MASP1, LASP1, CHRM5, CYP4F12, HEXIM1, DCAF4, PDCD6IP, SH3GL1, DHX32, SLC29A1, ANKRD26, TUT1, SLC8B1, ARTN,
DLGAP5, PEX6, C7, ADRB1, WT1-AS, ASXL1, DIPK1A, IFNA17, CENPE, IER5, RPL27A, ENY2, QTGAL, BTRC, DHRS1, MTCH2, NRL, CCZ1, ABT1, IGF1, VPS11, MYO1A, PDE4A, ANGPTL7, ERCC6L,
CCDC7, ITGB7, TUBB4B, RPL9, HMGN4, DAAM1, RPS11, RBBP7, CACFD1, LMNA, LDB3, E2F8, HTR7, PPM1F, PQBP1, PTPN21, TNFRSF21, A4GNT, SH3PXD2A, COA4, GPX3, ROR1, OLFML2A, ENTREP1, ITIH2,
THBD, TFF2, C4BPB, TGM2, NRIP2, MNAT1, EFNB1, PCSK2, SDF2, GAS6, CNPY4, CYP4F2, GNAT1, ABCA11P, EXD3, NPAT, EIF6, POLH, HLA-DQA1, ACSM5, HYI, ACTR1B, EEF1A1, DCAKD, BTNL8,
AURKA, PSRC1, ZFPL1, RPL38, GNA12, PRNP, RAB3IL1, CSE1L, UTS2, ZNF408, S100A6, PUDP, NCF4, ANOS1, KIFC3, PARPBP, UBASH3A, GPR17, HPS6, PTTG2, SLC16A3, FOSL1, FRMPD4, ABO, CKS1B,
PDX1, RASAL1, PLD2, RUVBL2, HSD17B11, CLEC10A, CLDN18, FMO4, CEP41, MYL12B, DCLRE1B, GRIN2C, HINT1, GNA11, CRTAC1, MGAT2, BRAF, CKAP5, FCGR2B, NFE2L3, SMURF2, DMTN, PALS1, KIFBP, DTYMK,
SPTB, RHAG, ALG8, ENDOD1, NUP214, ARHGEF28, PLCH2, ANKS1B, FABP6, LY86, SHC3, IGFBP1, NPY6RP, THAP3, OMG, USP39, ANKRD28, RAC2, LONRF3, REPS2, CHRNA4, PLXNA1, S100A4, MYCT1, RPL7A,
MBOAT7, LSM6, KLHDC3, HLA-A, STYK1, BRF1, ZNF81, BCAS2, UBE2E3, HEBP1, TRMO, ZNF208, UBTD1, RPL37A, NXPH3, FAM66D, TFAP2B, TWSG1, OGFRL1, C11orf68, ACOT9, IER3IP1, KIF13A, RPL32

Low expression (226):
DLST, TULP4, PREPL, RSRP1, CNPY2, AAGAB, SLC16A1, FASTKD1, RRN3, ZFP64, HMG20A, SLC48A1, POLR3E, DEDD, ZBTB48, HSD17B4, RBBP4, HNRNPA1, DNAAF2, NABP2, CBX5, XPC, SMAD1, PRPF39, UTP11,
TIA1, ACTR2, TERF1, RPS8, SNAPC3, RRS1, TAF12, OS9, DZIP3, MTREX, CBLL1, DDX19A, SIAH2, TSFM, WASHC5, ANKRA2, RNF187, GALNT14, NIPSNAP2, MEAF6, FOXJ3, MTA1, PPIB, SQLE, RSAD1,
RNASEH1, SEC22A, YWHAE, ADAMTS12, TMEM183A, SOD2, UBFD1, ZC3H12A, INTS13, VPS41, GAK, SLC33A1, ASCC3, TM2D1, LEMD3, GSE1, NF1, MTOR, SKIC8, DNAJC16, AARS1, MRPS30, MFN2, SEPHS2, PCCB,
RBM28, ST13, RSL1D1, MPV17, C8orf33, KNOP1, PIGF, LRRC40, SLC19A1, ZNF207, ASCC2, ZNF267, TXNL4B, RPAP3, HMGCS1, ROBO1, CABIN1, WDR59, PRR13, HEATR1, TM2D3, MTHFD2, MARF1, PYROXD1, SNUPN,
TTC23, SNX4, TRAPPC13, TMEM39A, CDKN1B, NMD3, CYB5B, PDXDC1, LDAH, EFNA3, NEAT1, NDUFS2, ANP32A, UBA5, EEF2, PKD1P1, TMEM222, RNF139, SOX4, ID2, GSK3B, UFL1, SLC35A1, EIF2AK3, VGLL4,
PTBP3, NCOA2, SREBF2, MEIS2, PILRB, PHACTR4, UNC119B, SPATS2, SLTM, NXT2, ARF3, KRAS, MBD4, ENTPD4, CASD1, ZNF263, PDE1B, GABARAPL2, STX12, HMGCL, RNF44, RBM48, PHC1, RNF40, LRRC47,
TOB1, KIR2DS1, GGNBP2, AP1G1, PIGP, DNAJB2, PHGDH, HOXC6, AMMECR1, SPG7, MAP3K7, PARK7, PARN, OBI1, PON2, ABHD17B, PRKAB1, ZHX2, LSM12, WBP2, UBE2V2, CRKL, UBXN6, HPS5, ATF4,
LYPLA1, NETO2, RANBP6, DMXL1, RPL10, PDIA3, ENAH, TP73, RPL4, RPN1, DNAJC2, DAZAP2, FPGT, GSR, NARS2, STRAP, FASN, ZNF638, SLC4A3, KREMEN2, BMAL1, TRIB1, ADA, GATD3, MYL2,
CLPX, WDR70, IP6K2, PMS2P5, ATP5MC2, HDDC2, KPNA4, KLHDC4, NCDN, PEX11B, SLAMF1, SCD, CLASP1, MRPL19, DNAJC7, TBK1, CLN5, CCNT2, E2F6, HACD2, SRPRB, TNF, TTC17, UPF3B, ETF1,
FNBP4

Set: MD MB231
